Tmem97
Mus musculus, miEAA, NPInter mature

microRNAs (4):
- mmu-miR-7a-1-3p
- mmu-miR-1968-5p
- mmu-miR-761
- mmu-miR-214-3p
